# Undecanoic acid

Organism: Homo sapiens
Source: Harmonizome dataset HMDB Metabolites of Enzymes
Set type: metabolite
Association: protein-metabolite associations by manual literature curation
Measurement: association by literature curation

A straight-chain, eleven-carbon saturated medium-chain fatty acid found in body fluids; the most fungitoxic of the C7:0 - C18:0 fatty acid series. (Chemical Entities of Biological Interest Ontology, CHEBI_32368)

Genes (7):
- ACSM3 (acyl-CoA synthetase medium chain family member 3)
- ACSM2B (acyl-CoA synthetase medium chain family member 2B)
- ACSM5 (acyl-CoA synthetase medium chain family member 5)
- ACSM2A (acyl-CoA synthetase medium chain family member 2A)
- ACSM6 (acyl-CoA synthetase medium chain family member 6)
- ACSM4 (acyl-CoA synthetase medium chain family member 4)
- ACSM1 (acyl-CoA synthetase medium chain family member 1)

Link: http://www.hmdb.ca/metabolites/HMDB00947
